Signature: Breast_Chalabi06_57genes
Species: Homo sapiens
Database: GeneSigDB
Description: Table 2.p-value for each gene modulated by lycopene treatment for MCF-7  MDA-MB-231 and MCF-10a cell lines.
Tissue: Breast
Study organism: Human
Platform: Custom cDNA Array
Source paper: PMID 16886892, Table21

Genes (46):
- ZNF138 (zinc finger protein 138)
- PRKDC (protein kinase, DNA-activated, catalytic subunit)
- LIPA (lipase A, lysosomal acid type)
- KPNA2 (karyopherin subunit alpha 2)
- SMAD3 (SMAD family member 3)
- FANCC (FA complementation group C)
- RDX (radixin)
- FANCF (FA complementation group F)
- VCP (valosin containing protein)
- MSH6 (mutS homolog 6)
- LDLR (low density lipoprotein receptor)
- MSH2 (mutS homolog 2)
- GET1 (guided entry of tail-anchored proteins factor 1)
- BAP1 (BRCA1 associated deubiquitinase 1)
- TP53 (tumor protein p53)
- ADD1 (adducin 1)
- JAK1 (Janus kinase 1)
- EIF4G1 (eukaryotic translation initiation factor 4 gamma 1)
- JUN (Jun proto-oncogene, AP-1 transcription factor subunit)
- GJA4 (gap junction protein alpha 4)
- MAPK14 (mitogen-activated protein kinase 14)
- NUP214 (nucleoporin 214)
- DDB2 (damage specific DNA binding protein 2)
- RRM2 (ribonucleotide reductase regulatory subunit M2)
- FOS (Fos proto-oncogene, AP-1 transcription factor subunit)
- MGAT2 (alpha-1,6-mannosyl-glycoprotein 2-beta-N-acetylglucosaminyltransferase)
- SELENOP (selenoprotein P)
- MAP2K1 (mitogen-activated protein kinase kinase 1)
- RAD50 (RAD50 double strand break repair protein)
- CRB1 (crumbs cell polarity complex component 1)
- IGF1 (insulin like growth factor 1)
- NOS1 (nitric oxide synthase 1)
- TGFA (transforming growth factor alpha)
- MICA (MHC class I polypeptide-related sequence A)
- MLH1 (mutL homolog 1)
- STAT3 (signal transducer and activator of transcription 3)
- CHGA (chromogranin A)
- AR (androgen receptor)
- GJA5 (gap junction protein alpha 5)
- AHR (aryl hydrocarbon receptor)
- ESR1 (estrogen receptor 1)
- TFPI2 (tissue factor pathway inhibitor 2)
- GPX4 (glutathione peroxidase 4)
- CHGB (chromogranin B)
- TFF1 (trefoil factor 1)
- BACH1 (BTB domain and CNC homolog 1)
